Organism: Homo sapiens
Source: ChEA3 tissue library, ovary
Content: genes co-expressed with the factor in samples of this tissue

Co-expressed genes (300):
PCDHGB3, GAPDHP54, ABCF2P1, KCTD17, RP11-599B13.6, CLIC1P1, SMIM10L2A, RBBP4P4, IGHV3-65, CH507-154B10.3, TPRX2, AC027612.4, KIF17, OR7E7P, OR7E136P, RXFP3, TCTN2, RP5-1099D15.1, RP11-1029M24.4, MYOT, EIF4EP4, CH17-333M13.1, RPS15AP34, AC019181.3, CACNG1,
RP4-620E11.4, RP11-12A20.7, KCNQ3, RP11-48O20.5, CEND1, RP11-304C12.4, CYCSP43, RP11-692E14.1, CYP2D7, RP11-598D12.4, ROBO3, AC007899.3, SNX18P13, ZSCAN1, WASHC1, NUTM2G, RP11-119F19.4, RP11-680E19.2, IRAK1BP1, RAB36, ACKR5, RP11-374M1.10, UQCC4, RP11-4M23.7, CELSR2,
CTD-2302E22.5, CTC-507E12.1, OR5AW1P, AC245100.1, XBP1P1, ETDB, SPACA6, FOXH1, EEIG1, PIH1D2, PPP1R8P1, RP11-145O15.2, MST1L, ZNF876P, SLC23A1, RAB1C, IFITM4P, SCN4A, AC130360.8, RASL10A, CBLN4, DDI1, IGHV3-62, KNOP1P4, PTCHD1,
SPOCK3, POLR2MP1, RAB3IL1, GAL3ST4, CRB3, PPP1R16B, AC092066.6, ANO7L1, CTD-2521M24.13, DCAF5, SIT1, ARHGEF37, KCMF1, RP11-401E5.2, ARHGEF10, ESRP2, VEGFA, ANKRD60, NUP62, RP11-20I23.1, RAB43P1, EHD3, PRR5L, RP11-5N11.1, ZNF618,
TTBK1, RP11-75A9.1, MINDY4, SRGAP1, ZCWPW1, RRP9, LL22NC03-80A10.11, CHST1, SULT1A3, LRRC66, SPHK2, AMMECR1LP1, NPHP4, RP11-550A18.1, RP5-877J2.1, JAG2, NNAT, RP11-259P6.3, SBF1P1, RP11-39E3.4, RP11-141C7.2, RUNDC3B, LAT, TBCD, TAC4,
EEF2K, RP11-568G11.5, RPL35AP35, GASK1A, NXNL2, ZNF416, BRD1, STAG3L1, ARHGAP19-SLIT1, PDXK, AC092664.1, PEX11G, NPM1P23, RPL31P20, FAM169BP, ZNF75BP, SMC1A, HMGN1P10, BRDT, TRIM17, GPR12, RP11-3K24.2, AVPR1B, MFSD6L, RP11-56B16.1,
RP11-514P8.6, NUDT18, SF1, BCL11A, MAVS, PLA2G12AP1, KCNC3, TRBV12-4, EIF3K, MSLNL, CNP, NFRKB, GMEB2, SEPTIN7P8, ELMO3, CENPB, LRRC47, IL3RA, SPTBN1, CPPED1, NR4A3, TUBGCP3, RGP1, FGD3, DAB2IP,
XXBAC-BPGBPG34I8.1, STX4, ARVCF, PRPF40B, ZC3H4, AC003006.7, ENKD1, SYNJ2, EIF5AP3, PARP10, MEGF6, PDLIM5, C17orf67, RP11-509P12.1, STIM1, TSPAN9, DPYSL5, SCAF8, USE1, CARD9, PTGIS, PAX4, C2orf80, CACYBPP1, KAT5,
RP11-384K6.6, MUM1, CCDC57, ELN, NOTCH4, RNF183, AGAP3, POLI, CTD-2574D22.6, CEP89, SRCAP, TLN1, SMCR8, LEMD2, GRAP, TRMU, CACNA1E, TEX47, CAMKK2, HGSNAT, CSNK1G2P1, RP11-775A1.2, DSP, ARHGAP44, C1QTNF5,
ERBB2, SLC2A4, YBX1P3, FLOT2, TPO, SFPQ, EXTL3, DACT1, GAPDHP16, SIK3, AGAP1, FAM185A, OR2W6P, ODAD1, FUT3, RP4-593M8.1, ARHGDIB, ZFHX2, SOX18, RP11-231C18.3, GCNT1P3, CDHR5, DAPK1, PRICKLE3, CTD-3018O17.6,
DHX58, FXYD6, PANK2, VEGFB, DPYD, RP11-98J23.1, VPS36, MFHAS1, DGCR2, AC004813.1, ILRUN, MARCHF6, TANGO2, MECP2, STK11, CTC-559E9.13, DPYSL2, HRC, RPL9P16, NSD3, OR52V1P, VPS39, CELSR1, ARR3, TEF,
SCMH1, GYPC, H3P4, CNOT12, OR2A42, UBTF, RP11-352B15.5, B3GNT9, AMFR, NUTF2P6, CDC42BPB, TRANK1, DMPK, RP11-235D19.4, MYO18A, DMTN, LONP2, AURKB, ANKMY1, EPHX3, RP11-157L3.11, TVP23BP2, PLXNB1, RP11-278J20.2, ZNF382

Transcription factor: ZNF395 (zinc finger protein 395)
